serine C-palmitoyltransferase activity
Arabidopsis thaliana, Gene Ontology annotations

Catalysis of the reaction: L-serine + H+ + palmitoyl-CoA = 3-dehydrosphinganine + CO2 + CoA.

Identifier: GO:0004758
Parent terms: is a C-palmitoyltransferase activity
Aspect: molecular function
Evidence codes: IBA biological aspect of ancestor; IDA direct assay; IEA electronic annotation; IGI genetic interaction

Genes annotated directly (4):
- LCB1 (long-chain base1): enables, IEA; IBA
- AT3G48790 (Pyridoxal phosphate (PLP)-dependent transferases superfamily protein): enables, IEA; IBA
- LCB2 (long chain base2): enables, IDA PMID:11726713; IGI with LCB1 PMID:18208516; IEA; IBA
- SPT1 (serine palmitoyltransferase 1): enables, IGI with LCB1 PMID:18208516; IEA; IBA
